# Behcet Syndrome

Organism: Homo sapiens
Source: Harmonizome dataset dbGAP Gene-Trait Associations
Set type: trait
Association: gene-trait associations curated from genetic association studies
Measurement: genetic association by data aggregation from genome-wide association and other genetic association studies

A vasculitis that is characterized by an autoimmune mediated inflammation of the blood vessels throughout the body leading to ulcerations on the mouth and sometimes the genitals, notorious for causing hypopyon uveitis. (Human Disease Ontology, DOID_13241)

Genes (59):
HLA-B IL10 CCHCR1 HCP5 PSORS1C1 MOG DHFRP2 C6orf15 POLR1HASP HCG26P4 PSORS1C2 MICE CPLX1 SEMA3D DDR1 MUCL3 DDX39B MCCD1 LTA HCG18 HCG9 TRIM26 NFKBIL1 HLA-E FOXP1
ATP6V1G2 VARS2 LACC1 HLA-F SFTA2 GPM6A POU5F1 CSMD1 MICB FBXL2 WASF5P NSMCE2 MICD UBP1 CLASP2 WDFY4 MCF2L2 PPIAP9 STAT4 EFCAB11 PPP1R10 MDC1 JARID2 PHTF2 IL1R2
WWTR1 CCDC42 ACSBG1 FXYD5 FYCO1 ILDR1 CDHR3 CDSN TCF19
